microRNA set: GO0032811 negative regulation of epinephrine secretion
Species: Homo sapiens
Database: miEAA, miRWalk GO mature

microRNAs (35):
hsa-miR-335-5p, hsa-miR-320a-3p, hsa-miR-26b-5p, hsa-miR-16-5p, hsa-miR-378a-5p, hsa-let-7b-5p, hsa-miR-744-5p, hsa-miR-423-5p, hsa-miR-149-5p, hsa-let-7e-5p, hsa-miR-320c, hsa-miR-28-3p, hsa-miR-92b-3p, hsa-miR-766-3p, hsa-miR-196b-5p, hsa-miR-1301-3p, hsa-miR-26a-5p, hsa-miR-361-5p, hsa-miR-708-5p, hsa-miR-99b-3p, hsa-miR-124-3p, hsa-miR-615-3p, hsa-miR-196a-5p, hsa-miR-92a-3p, hsa-miR-296-3p,
hsa-miR-550a-5p, hsa-miR-193b-3p, hsa-miR-760, hsa-miR-484, hsa-miR-23b-3p, hsa-miR-146b-5p, hsa-let-7a-5p, hsa-miR-186-5p, hsa-miR-18a-3p, hsa-let-7c-5p
